ACVR1B (activin A receptor type 1B)
Homo sapiens, KEA3, PhosD.All library

Content: substrates predicted by PhosD

Predicted substrates (154):
ZMYND11, NUP153, RAF1, XIAP, BRAF, TRAF3, TGFBR1, RNPC3, CSNK1A1, PKMYT1, PML, CAMK2A, KSR2, IRF3, RCHY1, IRF7, MAP3K3, SQSTM1, SMAD7, RPS6KB1, LRSAM1, MAPK14, HIPK2, COP1, PRKAA1,
ALYREF, DAPK1, SRPK2, KSR1, CHUK, SMAD4, MTOR, CDK9, CHEK2, SMAD9, NEK6, BARD1, TRIM33, RPS6KA3, CSNK1D, RPS6KA2, MAPK13, TIAL1, SRSF5, GSK3B, RNF11, SMAD6, RNF111, EWSR1, MAPK1,
PSPC1, PRKCD, TRAF5, SMAD3, TRIM62, UNKL, ITK, MAP3K7, TNRC6B, MAPK6, ROCK1, SMAD2, BAZ1A, MAPK8, BMPR2, TRAF2, TSSK3, NEK2, RPS6KA1, UHRF2, MAP2K1, AKT1, CDK4, RET, CPSF7,
ABL1, MAPK3, MKRN3, HNRNPA3, SNRNP70, DYRK1B, RAD18, MKNK1, VRK2, SFPQ, ALK, SMAD5, BRCA1, RIPK2, HUWE1, RBM15, EGFR, MEX3B, PIK3CA, CILK1, ELAVL1, MAP2K7, CHEK1, MAP3K1, MAP3K10,
SRSF11, EEF2K, AFDN, LCK, TNIK, MAP2K4, PBK, CDK1, MAP2K2, PRKACB, PRKCZ, TRIM55, MAPK9, DCUN1D1, PAK2, NTRK3, NLK, INSR, TGFBR2, MAPKAPK2, STK35, MAP3K4, TRIM46, ATM, EIF2AK4,
PRKD1, RYK, MNAT1, MAPKAPK5, PDPK1, CDK2, LEMD3, SNIP1, MAPK12, CDK8, MAP3K2, ACVR2A, PRKDC, ACVR1B, PRKG1, NUAK2, CAMK2G, IRAK2, MDM4, MKNK2, RNF123, TRAF6, PLK3, CBL, U2AF2,
ACVR1, RPS6KA4, SMAD1, PRKCE
